regulation of fat cell differentiation
Homo sapiens, Gene Ontology annotations

Any process that modulates the frequency, rate or extent of adipocyte differentiation.

Identifier: GO:0045598
Synonyms: regulation of adipocyte cell differentiation; regulation of adipocyte differentiation
Parent terms: is a regulation of cell differentiation
Regulates: regulates fat cell differentiation
Child terms with annotated genes: negative regulation of fat cell differentiation (54); positive regulation of fat cell differentiation (60); regulation of brown fat cell differentiation (27)
Aspect: biological process
Evidence codes: IDA direct assay; IEA electronic annotation; IGI genetic interaction; ISS sequence or structural similarity

Genes annotated directly (10):
- ALOX5 (arachidonate 5-lipoxygenase): involved in, ISS; IEA
- DLK2 (delta like non-canonical Notch ligand 2): involved in, IEA
- GNB3 (G protein subunit beta 3): involved in, IGI with UniProtKB:Q61011 (occurs in adipose tissue) PMID:29206867
- GPS2 (G protein pathway suppressor 2): involved in, ISS; IEA
- MIR181A2 (microRNA 181a-2): involved in, ISS (occurs in adipocyte)
- NR1D1 (nuclear receptor subfamily 1 group D member 1): involved in, ISS; IEA
- PTPRQ (protein tyrosine phosphatase receptor type Q): involved in, IDA PMID:19351528
- RORC (RAR related orphan receptor C): involved in, ISS
- TAF8 (TATA-box binding protein associated factor 8): acts upstream of or within, IDA PMID:14580349
- TNF (tumor necrosis factor): involved in, ISS (occurs in adipocyte)

Further genes annotated to more specific terms (113):
LMO3, HNRNPU, CREBL2, SIX1, ZBTB7B, SULT1E1, MIR27B, WNT5A, ADIRF, CCDC85B, MIR21, MEDAG, TRIO, LEP, MIR29B1, GDF3, FERMT2, NOCT, PPARD, SMAD3, SOX13, MIR138-1, CBX4, ZBTB16, METRNL,
FFAR4, PIM1, WWTR1, RREB1, PTGS2, MIR106A, TFE3, WNT1, WDFY2, YAP1, ZFP36L2, LPL, PTGR3, FTO, MIR17, SIRT6, ASXL2, CCN4, AXIN2, XBP1, PIN1, OVOL2, ZNF385A, ID2, SYAP1,
TMEM64, PRDM16, FNDC5, BMAL1, IL6, EP300, CEBPB, ZFP36L1, CDS1, ZC3H12A, APPBP2, BBS12, SFRP2, FLCN, AKT1, FRZB, TRIB2, CUL2, RORA, FOXO1, RBX1, VSTM2A, TRPV4, ANKRD26, TGFB1,
RUNX1T1, MIR128-1, GPER1, LRP3, ENPP1, SH3PXD2B, SIRT1, CARM1, CREB1, INS, MIR448, MIR103A1, PPARG, BMP2, WNT10B, E2F1, MIR107, NAPEPLD, ZFP36, BCAT2, ZFPM2, EHMT1, SIRT2, BMP7, TRPM4,
TRIB3, LRP5, RARRES2, ADIG, AAMDC, MIR27A, MIR548D1, ADIPOQ, SFRP1, SLC7A10, ASXL1, MIR483, CMKLR1
